# abnormal establishment of apical/basal cell polarity

Organism: Xenopus tropicalis
Source: Xenbase phenotype annotations

Abnormal establishment of apical/basal cell polarity.

Genes whose perturbation gives this phenotype (1):
- dlg5 (discs large homolog 5): morpholino injection PMID:32631816

Identifier: XPO:0131710
